RBM14 (Homo sapiens): relations recorded in MSigDB transcription factor motif sets

RBM14 has its expression controlled by LEF1; MYB; NRF1; PAX2; SP1; VDR; YY1; ZBTB14.